Organism: Sus scrofa
Source: Gene Ontology annotations
Aspect: biological process
Evidence codes: IBA biological aspect of ancestor; IEA electronic annotation; ISS sequence or structural similarity

Genes annotated directly (2):
- AKR1A1 (aldo-keto reductase family 1 member A1): involved in, IEA
- ALDH2: involved in, ISS; IBA

Genes annotated directly: involved in, IBA (4):
- ALDH1A1
- ALDH1A2
- ALDH1B1
- ALDH1A3

Further genes annotated to more specific terms (11):
- HOGA1 (4-hydroxy-2-oxoglutarate aldolase 1)
- AGXT2 (alanine--glyoxylate aminotransferase 2)
- PNKD (PNKD metallo-beta-lactamase domain containing)
- ADH5 (alcohol dehydrogenase 5 (class III), chi polypeptide)
- ESD (esterase D)
- AGXT (alanine--glyoxylate aminotransferase)
- HAGHL (hydroxyacylglutathione hydrolase like)
- PDXP (pyridoxal phosphatase)
- ADH4 (alcohol dehydrogenase 4 (class II), pi polypeptide)
- GATD1 (glutamine amidotransferase class 1 domain containing 1)
- HAGH (hydroxyacylglutathione hydrolase)

GO term: aldehyde catabolic process
The chemical reactions and pathways resulting in the breakdown of aldehydes, any organic compound with the formula R-CH=O.
Identifier: GO:0046185
Synonyms: aldehyde breakdown; aldehyde catabolism; aldehyde degradation
Parent terms: is a aldehyde metabolic process; is a catabolic process
Child terms with annotated genes: glyoxylate catabolic process (3); pyridoxal 5'-phosphate catabolic process (1); formaldehyde catabolic process (3); methylglyoxal catabolic process (4)
